LysoPC(18:1(9Z)) (HMDB02815)
Homo sapiens, Enrichr library HMDB Metabolites

Set type: enzymes and proteins linked to a metabolite
Resource: http://www.hmdb.ca/downloads

Genes (22):
PLB1 PLA2G4A SMPD2 LYPLA1 PLA2G15 PLA2G4B PLA2G12B PLA2G2E LPCAT2 PLA2G6 PLA2G10 LPCAT3 CLC PLA2G2D LCAT PLA2G3 LYPLA2 PLA2G2F PLA2G2A PLA2G1B LPCAT1 PLA2G5
